# PMC8329233-41598 2021 95122 MOESM17 ESM.xlsx-Microglia Up-Gene

Organism: Homo sapiens
Source: Enrichr library Rummagene signatures
Set type: gene sets mined from supplementary tables of open-access papers
Resource: https://rummagene.com/

Labelled up (20):
VSIG4 ITGB2 TYROBP HLA-DRB4 MS4A7 FCGR2A GPR183 HLA-DRB5 HLA-DRB1 C1QA C1QC MS4A6E FCER1G TYMP CD53 MS4A4A MS4A6A MS4A4E HLA-DRB3 C1QB

Study: PMC8329233
